Organism: Rattus norvegicus
Source: miEAA, GO Annotations indirect mature

microRNAs (2):
- rno-miR-7a-5p
- rno-miR-7b

microRNA set: cellular response to superoxide (GO:0071451)
